Organism: Homo sapiens
Source: miEAA, miRTarBase mature

microRNAs (16):
- hsa-miR-1276
- hsa-miR-146a-3p
- hsa-miR-16-5p
- hsa-miR-193b-3p
- hsa-miR-324-3p
- hsa-miR-34a-5p
- hsa-miR-3616-5p
- hsa-miR-4766-5p
- hsa-miR-4795-5p
- hsa-miR-491-3p
- hsa-miR-5693
- hsa-miR-573
- hsa-miR-6822-3p
- hsa-miR-760
- hsa-miR-8057
- hsa-miR-92b-5p

microRNA set: HIST1H2AJ
